Drugs and their targets in the Therapeutic Target Database (DSigDB)
Organism: Homo sapiens

CHEMBL363255: inhibitor of BACE1; drug s of BACE1
bis(7)-Tacrine: inhibitor of BACE1, ACHE, BCHE; drug s of BACE1
MMI-175: inhibitor of BACE1; drug s of BACE1
DIOXINODEHYDROECKOL: inhibitor of BACE1; drug s of BACE1
Vexibinol: inhibitor of BACE1, SLC5A1, SLC5A2; drug s of BACE1
N-[O-PHOSPHONO-PYRIDOXYL]-ISOLEUCINE: inhibitor of BCAT2, BCAT1
3-Methyl-2-oxobutanoic acid: inhibitor of BCAT2, BCAT1
CHEMBL437697: inhibitor of BCAT2, BCAT1
pyridoxamine phosphate: inhibitor of BCAT2, BCAT1
CHEMBL205220: inhibitor of BCAT2, BCAT1
Ethyl Hydrogen Diethylamidophosphate: inhibitor of BCHE
CHEMBL397099: inhibitor of BCHE
Mylaxen: inhibitor of BCHE; drug s of BCHE
propan-2-yloxyphosphinic acid: inhibitor of BCHE
CHEMBL481163: inhibitor of BCHE
CHEMBL481687: inhibitor of BCHE
Cymserine: inhibitor of BCHE
10h-phenothiazin-10-yl(phenyl)methanone: inhibitor of BCHE
CHEMBL444507: inhibitor of BCHE
Ecothiophate iodide: inhibitor of BCHE; drug s of BCHE
CHEMBL392577: inhibitor of BCHE
5-Me-CycloSal-d4TMP: inhibitor of BCHE
BUTYRYLTHIOCHOLINE: inhibitor of BCHE
6-chlorotacrine: inhibitor of BCHE
3-sal-cyclosal-d4TMP: inhibitor of BCHE
(1S)-MENTHYL HEXYL PHOSPHONATE GROUP: inhibitor of BCHE
CHEMBL397100: inhibitor of BCHE
CHEMBL590511: inhibitor of BCHE
(1R)-MENTHYL HEXYL PHOSPHONATE GROUP: inhibitor of BCHE
CycloSal-d4TMP: inhibitor of BCHE
bis-cyclosal-d4TMP: inhibitor of BCHE
(-)-Phenethylcymserine: inhibitor of BCHE
Nostocarboline: inhibitor of BCHE
AS-1397: inhibitor of BCHE
Diethyl phosphite: inhibitor of BCHE
CHEMBL239401: inhibitor of BCHE
CHEMBL589252: inhibitor of BCHE
AC1LAXDT: inhibitor of BCHE
VAGANINE D: inhibitor of BCHE
demethyldebromoflustramine B: inhibitor of BCHE
